# entrainment of circadian clock by photoperiod

Organism: Mus musculus
Source: Gene Ontology annotations
Aspect: biological process
Evidence codes: IBA biological aspect of ancestor; IDA direct assay; IEA electronic annotation; IMP mutant phenotype

The synchronization of a circadian rhythm to photoperiod, the intermittent cycle of light (day) and dark (night).

Genes annotated directly (25):
- Atoh7 (atonal bHLH transcription factor 7): involved in, IMP PMID:26392540
- Bhlhe40 (basic helix-loop-helix family, member e40): involved in, IMP PMID:18411297
- Crtc1 (CREB regulated transcription coactivator 1): involved in, IMP PMID:23993098
- Cry1 (cryptochrome circadian regulator 1): involved in, IMP PMID:23616524; IBA; IEA
- Cry2 (cryptochrome circadian regulator 2): involved in, IMP PMID:23616524; IBA; IEA
- Fbxl21 (F-box and leucine-rich repeat protein 21): involved in, IMP PMID:23452855; IMP PMID:23452856; IBA; IEA
- Fbxl3 (F-box and leucine-rich repeat protein 3): involved in, IMP PMID:23452855; IMP PMID:23452856; IMP PMID:23616524; IBA; 1 more
- Id2 (inhibitor of DNA binding 2): involved in, IMP PMID:19217292
- Mta1 (metastasis associated 1): involved in, IMP PMID:24089055
- Nr2f6 (nuclear receptor subfamily 2, group F, member 6): acts upstream of or within, IMP PMID:15741322
- Opn4 (opsin 4 (melanopsin)): acts upstream of or within, IMP PMID:26320947
- Opn5 (opsin 5): involved in, IMP PMID:26392540; IMP PMID:30240620; IMP PMID:31607531
- Pde6b (phosphodiesterase 6B, cGMP, rod receptor, beta polypeptide): involved in, IMP PMID:30240620
- Per1 (period circadian clock 1): involved in, IMP PMID:15888647; IBA
- Per2 (period circadian clock 2): involved in, IBA
- Per3 (period circadian clock 3): involved in, IBA
- Pml (promyelocytic leukemia): involved in, IDA PMID:22274616
- Ppp1ca (protein phosphatase 1 catalytic subunit alpha): involved in, IMP PMID:21712997
- Ppp1cb (protein phosphatase 1 catalytic subunit beta): involved in, IMP PMID:21712997
- Ppp1cc (protein phosphatase 1 catalytic subunit gamma): involved in, IMP PMID:21712997
- Rbm4 (RNA binding motif protein 4): involved in, IDA PMID:17264215; IEA
- Rbm4b (RNA binding motif protein 4B): involved in, IDA PMID:17264215; IEA
- Sik1 (salt inducible kinase 1): involved in, IMP PMID:23993098
- Trp53 (transformation related protein 53): involved in, IMP PMID:24051492
- Usp2 (ubiquitin specific peptidase 2): involved in, IMP PMID:23213472

Identifier: GO:0043153
Synonyms: photoentrainment of circadian clock
Parent terms: is a photoperiodism; is a entrainment of circadian clock
